Organism: Homo sapiens
Source: ChEA3 tissue library, hematopoietic
Content: genes co-expressed with the factor in samples of this tissue

Co-expressed genes (300):
TEKT1, AC009303.3, MINDY3, RUSC1, LIG4, ERLN, RP11-54I5.1, TCEAL8, TCEAL9, STPG1, CEP63, FBXO39, DCDC2, NUBP1, SLC17A9, SEC61A2, SAXO5, TNFRSF11A, COPS5, RP11-57G22.1, CHRNB3, ENTREP3, OCIAD1, GOLGA6L7, SCN7A,
SLC1A6, SARDH, H3C9P, EOLA2, AL353898.1, CCDC198, DTD2, ZNF483, RP11-553E24.1, SLC29A4, ITIH5, ERCC6L2, PRDM14, TSTD3P, SMNDC1, KIAA1671, AL354828.1, RP11-466F5.6, PKD2L2, PDP2, SLC7A14, CENPK, PSMD10P2, HMGB1P18, DNAJB13,
SLC13A4, TMPRSS11BNL, PTGR2, SV2B, NPHP1, YWHAQP5, ING2, RP13-130D24.1, PLXDC1, MDS2, THAP9, PITPNM3, MYH7B, ZDHHC8BP, OVOS2P, IQANK1, ZNF37A, TCF23, DNAL1, ZNF527, DRAXIN, HES2, PRELP, PIGR, SLC28A2,
MOGAT3, PRDM7, WNT9B, TRPV3, CA5A, GLB1L3, NACAP8, LDLRAD1, HMGB1P39, DCAF1, KCNJ5, SHE, MTND5P29, HCAR1, RNF207, PEAK3, RP11-680E19.1, VSTM4, BMP7, CFAP74, TMEM78, PRR27, PRKN, CA6, RP11-507M3.1,
METTL21EP, ZNF843, ZNF490, DFFB, GGT6, AC012454.4, NPFFR1, IFI44, SAMD5, DPH6, AC074367.1, SSTR2, TMEM130, CCDC27, ZNF713, CEP126, CTC-512J14.5, EPHA10, RPS19P3, MKRN3, Z97634.3, BNIP3P28, RP11-744K17.8, TSLIG3C, RIMS2,
B3GALT5, ZNF684, ABRACL, CERS4, CTRC, EML1, RP11-544A12.5, TNNT2, PDE4C, CLBA1, CERT1, FER1L4, TMC7, AC096949.1, CLDN4, FBLIM1, FRMPD1, ADSS1, ADAM29, RSPH10B, CHST6, MAS1, SLC30A2, MYO5C, PRSS27,
CREBZF, RSPH10B2, NANOGP1, CLDN12, MYCBPAP, C9orf85, TFAP4, ERN2, SLC22A9, LGI1, ETFB, AP1S3, SIGLEC8, CCDC88A, AL645728.1, SYP, RP11-382D8.5, LRRN4CL, AGXT, RP11-734J24.1, LRRC37A7P, C2orf92, TSPAN10, RERG, ZNF221,
RP11-1029F8.1, GHR, SLC60A2, AC073657.1, GSG1, ARID2, CTC-543D15.1, PXYLP1, RP11-159D12.5, LRRC37A5P, CPT1C, FLT3LG, SRGAP3, CATIP, C2orf80, SULT2A1, UBE4A, RP11-229P13.2, ZNF674, KLK7, RPS3AP26, POPDC1, BPHL, PCDHA5, SLC52A1,
TRIM72, WTAP, ABCB5, ACP7, CA14, LEP, AFG2A, RP11-809N15.3, OR7D2, TYRO3, SCN3B, RPS3AP6, CCDC40, LURAP1, ANKRD62, PLA2G4C, SCIN, HAP1, GRTP1, AC074141.3, ZNF814, RP11-473P24.2, PHF7, SYNPO2L, SMYD4,
PCDHA9, NBPF9, RP11-355O1.7, RPL3P1, AC097523.3, RP11-452N17.1, ZNF567, IGHVII-20-3, CELA2A, ARHGAP8, NOTCH4, FGD5P1, RBM22P2, DCC, DNAJC24, SVOP, SPMIP8, RPL7P9, ATP6AP1L, P2RX5-TAX1BP3, MARVELD3, RP11-77H9.1, NDE1P2, RPS3AP5, STRA6,
DUOX1, TRIT1, DBP, OTUD7B, KCNK3, SCRG1, DACT3, ARHGEF4, PPP1R13L, TLCD2, AC092066.6, FER1L5, TIPE1, ATP6V0D2, OR13I1P, GCKR, SEC14L6, AC073065.3, RPS6P20, ABCA17P, NIPAL1, KCTD19, FUT2, AC016712.1, SLC16A10,
EYS, RP11-864N7.1, SPATA21, TAC4, ZNF382, DOCK8-AS1, TIPE3, MAPK13, PROSER3, CATSPERG, PGBD5, C3orf70, LAMB4, ADAMTS4, PGAM1P5, APOA2, CLEC1A, FLJ42102, RBFOX3, CTD-2547L16.3, CYP1A2, PYGM, PLPP2, RP11-617J18.1, CTC-451P13.1

Transcription factor: ZNF662 (zinc finger protein 662)
